Gene set: GOBP_MITOCHONDRIAL_PROTEIN_IMPORT_PATHWAY
Species: Homo sapiens
Database: MSigDB 2026.2.Hs, GO biological process
Description: mitochondrial protein import pathway
Exact source: GO:7770058

Members (43):
- TIMM10B (translocase of inner mitochondrial membrane 10B)
- MTCH1 (mitochondrial carrier 1)
- TOMM40L (translocase of outer mitochondrial membrane 40 like)
- TOMM20L (translocase of outer mitochondrial membrane 20 like)
- TIMM21 (translocase of inner mitochondrial membrane 21)
- ROMO1 (reactive oxygen species modulator 1)
- TIMM50 (translocase of inner mitochondrial membrane 50)
- TIMM8B (translocase of inner mitochondrial membrane 8 homolog B)
- HSPA9 (heat shock protein family A (Hsp70) member 9)
- TIMM13 (translocase of inner mitochondrial membrane 13)
- GRPEL1 (GrpE like 1, mitochondrial)
- TOMM34 (translocase of outer mitochondrial membrane 34)
- DNAJC19 (DnaJ heat shock protein family (Hsp40) member C19)
- MTCH2 (mitochondrial carrier 2)
- GFER (growth factor, augmenter of liver regeneration)
- TIMM9 (translocase of inner mitochondrial membrane 9)
- TIMM22 (translocase of inner mitochondrial membrane 22)
- TIMM17B (translocase of inner mitochondrial membrane 17B)
- TOMM22 (translocase of outer mitochondrial membrane 22)
- TIMM23B (translocase of inner mitochondrial membrane 23 homolog B)
- PAM16 (presequence translocase associated motor 16)
- TIMM23 (translocase of inner mitochondrial membrane 23)
- DNLZ (DNL-type zinc finger)
- TIMM44 (translocase of inner mitochondrial membrane 44)
- SAMM50 (SAMM50 sorting and assembly machinery component)
- CHCHD4 (coiled-coil-helix-coiled-coil-helix domain containing 4)
- GRPEL2 (GrpE like 2, mitochondrial)
- DNAJC15 (DnaJ heat shock protein family (Hsp40) member C15)
- HSP90AA1 (heat shock protein 90 alpha family class A member 1)
- TIMM29 (translocase of inner mitochondrial membrane 29)
- CCS (copper chaperone for superoxide dismutase)
- TIMM10 (translocase of inner mitochondrial membrane 10)
- AIFM1 (apoptosis inducing factor mitochondria associated 1)
- HSPA4 (heat shock protein family A (Hsp70) member 4)
- TOMM20 (translocase of outer mitochondrial membrane 20)
- TOMM7 (translocase of outer mitochondrial membrane 7)
- NDUFA13 (NADH:ubiquinone oxidoreductase subunit A13)
- HSPD1 (heat shock protein family D (Hsp60) member 1)
- TIMM17A (translocase of inner mitochondrial membrane 17A)
- TIMM8A (translocase of inner mitochondrial membrane 8A)
- AGK (acylglycerol kinase)
- TOMM40 (translocase of outer mitochondrial membrane 40)
- TOMM70 (translocase of outer mitochondrial membrane 70)
